# quinidine

Organism: Homo sapiens
Source: Probes & Drugs

Targets (67):
- SCN2A (sodium voltage-gated channel alpha subunit 2): biochemical pActivity 5.5
- KCNA4 (potassium voltage-gated channel subfamily A member 4): blocker
- SLC22A1 (solute carrier family 22 member 1): cellular pActivity 4.7
- ABCB11 (ATP binding cassette subfamily B member 11): biochemical pActivity 4.19
- SCN7A (sodium voltage-gated channel alpha subunit 7): blocker; drug target
- BCHE (butyrylcholinesterase): biochemical pActivity 5.91
- KCNH5 (potassium voltage-gated channel subfamily H member 5): blocker
- KCNA5 (potassium voltage-gated channel subfamily A member 5): blocker; biochemical pActivity 5.2
- SLC47A1 (solute carrier family 47 member 1): cellular pActivity 4.95
- CACNA1C (calcium voltage-gated channel subunit alpha1 C): cellular pActivity 4.7
- SCN1A (sodium voltage-gated channel alpha subunit 1): biochemical pActivity 5.5
- ADRA1B (adrenoceptor alpha 1B): antagonist
- SCN5A (sodium voltage-gated channel alpha subunit 5): blocker, inhibitor; biochemical pActivity 5.16; cellular pActivity 4.92
- ADRA1A (adrenoceptor alpha 1A): antagonist; biochemical pActivity 6.04; cellular pActivity 5.43
- KCNT1 (potassium sodium-activated channel subfamily T member 1): blocker, antagonist; biochemical pActivity 4.0; cellular pActivity 4.1
- CYP2C9 (cytochrome P450 family 2 subfamily C member 9): biochemical pActivity 4.5
- ADRA1D (adrenoceptor alpha 1D): antagonist
- KCNK5 (potassium two pore domain channel subfamily K member 5): blocker
- KCNK6 (potassium two pore domain channel subfamily K member 6): inhibitor
- SLC29A4 (solute carrier family 29 member 4): inhibitor; biochemical pActivity 4.6
- CYP2D4: biochemical pActivity 4.33
- AMPC: biochemical pActivity 5.18
- SCN10A (sodium voltage-gated channel alpha subunit 10): blocker; drug target
- ADRA2B (adrenoceptor alpha 2B): biochemical pActivity 5.19
- SCN3A (sodium voltage-gated channel alpha subunit 3): biochemical pActivity 5.5
- CYP2D1: biochemical pActivity 4.7
- KCNH1 (potassium voltage-gated channel subfamily H member 1): blocker; biochemical pActivity 5.8
- ABCB1 (ATP binding cassette subfamily B member 1): biochemical pActivity 5.58; cellular pActivity 5.46
- KCND2 (potassium voltage-gated channel subfamily D member 2): blocker; biochemical pActivity 5.66
- CYP2D6 (cytochrome P450 family 2 subfamily D member 6 (gene/pseudogene)): biochemical pActivity 7.33
- DRD2 (dopamine receptor D2): biochemical pActivity 5.0
- KCNH2 (potassium voltage-gated channel subfamily H member 2): inhibitor; biochemical pActivity 6.49; cellular pActivity 5.84
- TDP1 (tyrosyl-DNA phosphodiesterase 1): biochemical pActivity 7.5
- KCNT2 (potassium sodium-activated channel subfamily T member 2): inhibitor
- CACNA1S (calcium voltage-gated channel subunit alpha1 S): cellular pActivity 5.19
- ABCC4 (ATP binding cassette subfamily C member 4 (PEL blood group)): cellular pActivity 4.34
- SCN4A (sodium voltage-gated channel alpha subunit 4): blocker; drug target
- ADRA2C (adrenoceptor alpha 2C): biochemical pActivity 4.75
- OPRK1 (opioid receptor kappa 1): biochemical pActivity 5.4
- ABCB1B: cellular pActivity 5.0
- ALDH1A1 (aldehyde dehydrogenase 1 family member A1): biochemical pActivity 4.9
- KCNK16 (potassium two pore domain channel subfamily K member 16): blocker
- TSHR (thyroid stimulating hormone receptor): biochemical pActivity 5.8
- HSD17B10 (hydroxysteroid 17-beta dehydrogenase 10): biochemical pActivity 4.4
- CYP2D26: biochemical pActivity 5.55
- SLC6A3 (solute carrier family 6 member 3): biochemical pActivity 5.02
- HTR2A (5-hydroxytryptamine receptor 2A): biochemical pActivity 5.43; cellular pActivity 5.05
- HTR2B (5-hydroxytryptamine receptor 2B): biochemical pActivity 5.86; cellular pActivity 5.93
- SLC6A4 (solute carrier family 6 member 4): biochemical pActivity 6.37
- SCN11A (sodium voltage-gated channel alpha subunit 11): blocker; drug target
- CACNA1D (calcium voltage-gated channel subunit alpha1 D): cellular pActivity 5.19
- SCN9A (sodium voltage-gated channel alpha subunit 9): blocker; drug target
- KCNK10 (potassium two pore domain channel subfamily K member 10): blocker
- CYP3A4 (cytochrome P450 family 3 subfamily A member 4): biochemical pActivity 4.85
- DRD3 (dopamine receptor D3): biochemical pActivity 5.55
- SLC22A2 (solute carrier family 22 member 2): cellular pActivity 4.78
- CACNA1F (calcium voltage-gated channel subunit alpha1 F): cellular pActivity 5.19
- CYP2D3: biochemical pActivity 4.57
- ADRA2A (adrenoceptor alpha 2A): cellular pActivity 4.92
- KCNU1 (potassium calcium-activated channel subfamily U member 1): blocker
- OPRM1 (opioid receptor mu 1): biochemical pActivity 5.21
- KCNA7 (potassium voltage-gated channel subfamily A member 7): blocker; biochemical pActivity 4.8
- SLCO1A1: cellular pActivity 5.03
- KCNK1 (potassium two pore domain channel subfamily K member 1): inhibitor
- SCN8A (sodium voltage-gated channel alpha subunit 8): blocker; drug target
- ABCB1A: cellular pActivity 4.89
- CHRM1 (cholinergic receptor muscarinic 1): biochemical pActivity 4.85
